Gene set: Togaviridae disease
Species: Homo sapiens
Database: Enrichr library Rare Diseases AutoRIF Gene Lists
Set type: genes associated with a disease
Resource: https://amp.pharm.mssm.edu/geneshot/

Genes (123):
ABO, ABR, AFP, AGA, AGO2, ANG, APC, APP, ARC, ASL, ATF4, BAD, BAX, BCL2L1, BCR, BOLL, BORA, C2, C3, C6, C9, CAD, CAPS, CASP3, CCL2,
CCL5, CCR2, CD19, CD4, CD40, CD44, CD69, CFP, CIC, COIL, CPE, CRP, CXCL10, CXCL13, CXCL9, DDT, DPT, DROSHA, EFS, F2, F5, FAS, FRY, FURIN, FUS,
GAL, GALE, GPT, HLA-A, HLA-B, HLA-DQB1, HLA-DRB1, HP, HPD, ICAM1, IFIT1, IFNAR1, IFNAR2, IL10, IL10RB, IL4, IL6, INA, INVS, IRF1, IRF2, IRF3, IRF7, ISG15, ITCH,
KDR, KIT, KY, LUM, MAK, MAL, MARCO, MARS1, MAVS, MBP, MIF, MIP, MOG, MTOR, MX1, MYD88, NOS2, NRL, OAS1, OAS3, PIP, PML, POLE, POLK, POMC,
POR, PRNT, PVR, RAG1, REN, RHO, RIDA, RIGI, SARS1, SAV1, SHF, SMS, SP4, SRI, STAR, STAT1, TANK, TF, TLE5, TLR3, TLR7, TNF, TOX
